Organism: Mus musculus
Source: MSigDB 2026.2.Mm, GO biological process

Members (9):
- Ascl1 (achaete-scute family bHLH transcription factor 1)
- Bcl11b (B cell leukemia/lymphoma 11B)
- Fezf2 (Fez family zinc finger 2)
- Gata2 (GATA binding protein 2)
- Lhx6 (LIM homeobox protein 6)
- Nkx2-1 (NK2 homeobox 1)
- Pax6 (paired box 6)
- Tbr1 (T-box brain transcription factor 1)
- Tfap2c (transcription factor AP-2, gamma)

Gene set: GOBP_FOREBRAIN_NEURON_FATE_COMMITMENT
forebrain neuron fate commitment
Exact source: GO:0021877
